microRNA set: TAP2 binding (GO:0046979)
Species: Homo sapiens
Database: miEAA, GO Annotations indirect mature

microRNAs (44):
- hsa-miR-100-5p
- hsa-miR-1246
- hsa-miR-1248
- hsa-miR-129-5p
- hsa-miR-1290
- hsa-miR-1291
- hsa-miR-1292-3p
- hsa-miR-1298-5p
- hsa-miR-18a-3p
- hsa-miR-21-5p
- hsa-miR-30a-5p
- hsa-miR-31-5p
- hsa-miR-3152-5p
- hsa-miR-3167
- hsa-miR-324-3p
- hsa-miR-328-3p
- hsa-miR-338-3p
- hsa-miR-346
- hsa-miR-4297
- hsa-miR-4327
- hsa-miR-4530
- hsa-miR-4537
- hsa-miR-4668-5p
- hsa-miR-4685-5p
- hsa-miR-4740-3p
- hsa-miR-4774-3p
- hsa-miR-4778-3p
- hsa-miR-515-5p
- hsa-miR-519d-5p
- hsa-miR-519e-5p
- hsa-miR-5581-5p
- hsa-miR-5586-5p
- hsa-miR-561-3p
- hsa-miR-5690
- hsa-miR-597-3p
- hsa-miR-646
- hsa-miR-6499-3p
- hsa-miR-6775-3p
- hsa-miR-6837-5p
- hsa-miR-6851-3p
- hsa-miR-7-5p
- hsa-miR-744-5p
- hsa-miR-876-5p
- hsa-miR-93-5p
